Organism: Homo sapiens
Source: Harmonizome dataset Reactome Pathways
Set type: pathway
Association: protein-pathway associations from curated pathways
Measurement: association by literature curation

Genes (52):
- CENPL (centromere protein L)
- H2AB1 (H2A.B variant histone 1)
- H2BC11 (H2B clustered histone 11)
- MIS18A (MIS18 kinetochore protein A)
- CENPT (centromere protein T)
- MIS18BP1 (MIS18 binding protein 1)
- KNL1 (kinetochore scaffold 1)
- H2BC14 (H2B clustered histone 14)
- CENPI (centromere protein I)
- H2BC21 (H2B clustered histone 21)
- H2AC7 (H2A clustered histone 7)
- H2BC13 (H2B clustered histone 13)
- NPM1 (nucleophosmin 1)
- CENPQ (centromere protein Q)
- OIP5 (Opa interacting protein 5)
- H4C1 (H4 clustered histone 1)
- HJURP (Holliday junction recognition protein)
- CENPK (centromere protein K)
- ITGB3BP (integrin subunit beta 3 binding protein)
- CENPC (centromere protein C)
- CENPO (centromere protein O)
- H2AC4 (H2A clustered histone 4)
- CENPM (centromere protein M)
- CENPS (centromere protein S)
- H2AC14 (H2A clustered histone 14)
- RUVBL1 (RuvB like AAA ATPase 1)
- RBBP7 (RB binding protein 7, chromatin remodeling factor)
- H2AC20 (H2A clustered histone 20)
- CENPA (centromere protein A)
- RBBP4 (RB binding protein 4, chromatin remodeling factor)
- H2BC5 (H2B clustered histone 5)
- CENPN (centromere protein N)
- CENPW (centromere protein W)
- CENPP (centromere protein P)
- RSF1 (remodeling and spacing factor 1)
- H2BC3 (H2B clustered histone 3)
- H2BC15 (H2B clustered histone 15)
- H2BC12 (H2B clustered histone 12)
- CENPH (centromere protein H)
- H2AC18 (H2A clustered histone 18)
- H2AZ1 (H2A.Z variant histone 1)
- STRA13
- CENPU (centromere protein U)
- H2BC17 (H2B clustered histone 17)
- H2BC4 (H2B clustered histone 4)
- SMARCA5 (SNF2 related chromatin remodeling ATPase 5)
- H2BC9 (H2B clustered histone 9)
- H2BC1 (H2B clustered histone 1)
- H2AC6 (H2A clustered histone 6)
- H2BC12L (H2B clustered histone 12 like)
- H2BC26 (H2B clustered histone 26)
- H2AX (H2A.X variant histone)

Set: Deposition of new CENPA-containing nucleosomes at the centromere
Link: http://www.reactome.org/PathwayBrowser/#/R-HSA-606279
